Disease: cranioectodermal dysplasia 4
Species: Xenopus tropicalis
Database: Alliance of Genome Resources disease annotations
Description: A cranioectodermal dysplasia that has material basis in compound heterozygous mutation in the WDR19 gene on chromosome 4p14.
Identifier: DOID:0080806
Synonyms: CED4
Parent terms: is a cranioectodermal dysplasia
Evidence codes: IEA electronic annotation

Associated genes (1):
- wdr19 (WD repeat domain 19): implicated via orthology, IEA based on WDR19 (Hsa)
